Organism: Homo sapiens
Source: miRecords validated targets

Validated targets (1):
- LIF (LIF interleukin 6 family cytokine): PMID 19011087

microRNA: hsa-miR-346
